Organism: Danio rerio
Source: Gene Ontology annotations
Aspect: cellular component
Evidence codes: IBA biological aspect of ancestor

Genes annotated directly (2):
- golga2 (golgin A2): is active in, IBA
- necab3 (N-terminal EF-hand calcium binding protein 3): is active in, IBA

Further genes annotated to more specific terms (2):
slc30a5, slc30a7

GO term: Golgi cis cisterna
The Golgi cisterna closest to the endoplasmic reticulum; the first processing compartment through which proteins pass after export from the ER.
Identifier: GO:0000137
Synonyms: Golgi apparatus cis cisterna
Parent terms: is a Golgi cisterna
Child terms with annotated genes: Golgi cis cisterna membrane (2)
